# juvenile myoclonic epilepsy

Organism: Homo sapiens
Source: GenCC gene-disease validity submissions

Genes (4):
- CILK1 (ciliogenesis associated kinase 1): supportive (autosomal dominant, Orphanet) PMID:29539279
- GABRA1 (gamma-aminobutyric acid type A receptor subunit alpha1): supportive (autosomal dominant, Orphanet) PMID:23756480
- EFHC1 (EF-hand domain containing 1): limited (autosomal dominant, Labcorp Genetics (formerly Invitae)) PMID:15258581 PMID:17159113
- CACNB4 (calcium voltage-gated channel auxiliary subunit beta 4): supportive (autosomal dominant, Orphanet) PMID:23756480

Identifier: MONDO:0009696
